PCBP1 (poly(rC) binding protein 1) (part 1 of 5)
Homo sapiens, GTRD 20.06

Method: at least one ChIP-seq meta-cluster of the factor in the promoter, -1000 to +100 bp from the transcription start site

Bound genes (14481):
A1BG-AS1, A2M-AS1, AAAS, AACS, AADAT, AAGAB, AAK1, AAMDC, AAMP, AAR2, AARS1, AARS2, AARSD1, AASDH, AASDHPPT, AATBC, AATF, ABAT, ABCA1, ABCA10, ABCA11P, ABCA13, ABCA17P, ABCA2, ABCA3,
ABCA5, ABCA7, ABCB10, ABCB4, ABCB6, ABCB8, ABCB9, ABCC10, ABCC11, ABCC12, ABCC3, ABCC5, ABCC8, ABCD1, ABCD3, ABCD4, ABCE1, ABCF1, ABCF2, ABCG1, ABCG2, ABCG4, ABHD1, ABHD12, ABHD13,
ABHD14A, ABHD14A-ACY1, ABHD14B, ABHD15, ABHD16A, ABHD17A, ABHD17B, ABHD17C, ABHD18, ABHD3, ABHD5, ABHD6, ABHD8, ABI1, ABI2, ABITRAM, ABL1, ABL2, ABLIM2, ABLIM3, ABR, ABRAXAS1, ABRAXAS2, ABT1, ABTB2,
ABTB3, AC000035.1, AC001226.1, AC002101.1, AC002310.2, AC002310.4, AC002456.1, AC002470.1, AC002480.4, AC003101.2, AC003102.1, AC003991.1, AC004156.1, AC004233.1, AC004233.2, AC004466.2, AC004528.1, AC004771.3, AC004771.4, AC004803.1, AC004825.2, AC004839.2, AC004854.2, AC004895.1, AC004908.2,
AC005224.1, AC005225.2, AC005229.4, AC005288.1, AC005329.2, AC005332.1, AC005332.4, AC005342.1, AC005486.1, AC005523.1, AC005586.2, AC005606.2, AC005614.1, AC005725.1, AC005746.2, AC005759.1, AC005785.1, AC005786.2, AC005901.1, AC005920.1, AC006116.9, AC006238.1, AC006449.2, AC006449.6, AC006450.2,
AC006483.2, AC006538.1, AC006946.2, AC007283.1, AC007375.3, AC007405.2, AC007405.3, AC007493.2, AC007563.2, AC007637.1, AC007656.2, AC007663.3, AC007686.3, AC007834.1, AC007881.3, AC007950.2, AC008060.2, AC008115.1, AC008278.1, AC008403.3, AC008406.3, AC008438.2, AC008572.1, AC008608.2, AC008622.2,
AC008635.1, AC008667.3, AC008667.4, AC008686.1, AC008734.2, AC008735.1, AC008735.2, AC008736.2, AC008738.1, AC008738.3, AC008750.5, AC008760.2, AC008763.1, AC008764.6, AC008825.1, AC008897.2, AC009061.1, AC009065.1, AC009097.4, AC009118.2, AC009126.1, AC009133.2, AC009133.4, AC009163.7, AC009309.1,
AC009403.2, AC009560.1, AC009570.1, AC009630.3, AC009720.1, AC009812.1, AC009955.4, AC009961.1, AC010198.1, AC010205.1, AC010271.2, AC010319.3, AC010319.5, AC010325.2, AC010327.5, AC010336.1, AC010336.2, AC010422.2, AC010487.3, AC010504.1, AC010536.3, AC010542.5, AC010618.2, AC010654.1, AC010729.2,
AC010735.2, AC010761.2, AC010761.6, AC010907.1, AC010913.1, AC010980.1, AC010997.2, AC010997.3, AC010997.5, AC011445.2, AC011466.1, AC011468.5, AC011498.1, AC011498.2, AC011815.1, AC011815.2, AC011978.2, AC012150.1, AC012306.2, AC012358.3, AC012368.1, AC012508.2, AC012513.1, AC012615.1, AC012615.4,
AC013394.1, AC015795.1, AC015802.1, AC015802.4, AC015813.4, AC015849.2, AC015871.4, AC015909.3, AC015912.3, AC015917.2, AC016027.1, AC016257.1, AC016382.1, AC016405.2, AC016586.1, AC016700.3, AC016737.2, AC016738.1, AC016773.1, AC016876.3, AC017083.1, AC017100.1, AC017104.1, AC018410.2, AC018653.1,
AC018653.3, AC018730.1, AC018761.4, AC019131.1, AC020659.2, AC020765.2, AC020910.5, AC020922.4, AC020931.1, AC020978.4, AC021016.3, AC021188.1, AC021242.3, AC022098.4, AC022113.1, AC022144.1, AC022146.2, AC022154.1, AC022182.1, AC022364.1, AC022400.2, AC022613.2, AC022784.3, AC022916.1, AC023389.1,
AC023509.3, AC024267.6, AC024575.1, AC024651.2, AC025048.1, AC025262.1, AC025283.2, AC025766.1, AC026124.2, AC026191.1, AC026202.2, AC026458.2, AC026471.1, AC026471.5, AC026620.1, AC026691.1, AC026803.2, AC027243.1, AC027243.2, AC027307.1, AC027601.3, AC027644.3, AC027682.5, AC027682.6, AC027801.1,
AC034102.3, AC034102.6, AC040914.1, AC048341.2, AC051619.6, AC051619.8, AC053503.5, AC063976.1, AC064801.1, AC064807.3, AC064836.3, AC067750.1, AC067930.1, AC067930.3, AC068025.1, AC068205.2, AC068473.5, AC068580.1, AC068724.1, AC068790.6, AC069148.1, AC069185.1, AC069213.1, AC073046.1, AC073050.1,
AC073263.2, AC073314.1, AC073343.2, AC073389.1, AC073508.3, AC073842.2, AC073896.4, AC073957.1, AC074032.1, AC074050.2, AC074099.1, AC074212.1, AC078802.1, AC078846.1, AC078852.2, AC078929.1, AC079174.1, AC079305.1, AC079305.3, AC079313.2, AC079447.1, AC079610.1, AC079790.1, AC079949.1, AC079949.2,
AC080013.5, AC083843.2, AC083880.1, AC084018.1, AC084018.2, AC084125.1, AC084809.1, AC084864.1, AC087164.1, AC087239.1, AC087276.2, AC087289.5, AC087623.2, AC087741.1, AC087752.3, AC090115.1, AC090527.3, AC090607.5, AC090826.2, AC090844.2, AC090912.1, AC091045.1, AC091133.3, AC091179.1, AC091212.1,
AC091271.1, AC092117.1, AC092119.3, AC092120.1, AC092143.2, AC092171.4, AC092279.1, AC092675.2, AC092681.2, AC092720.1, AC092807.3, AC092944.1, AC093152.1, AC093459.1, AC093503.1, AC093620.1, AC096649.1, AC096920.1, AC097358.2, AC097639.1, AC098828.2, AC098850.2, AC098934.4, AC099343.2, AC099508.1,
AC099524.1, AC099552.3, AC099811.5, AC100778.3, AC100791.2, AC100793.2, AC100835.1, AC103564.1, AC103591.3, AC103724.3, AC103952.1, AC104123.1, AC104187.1, AC104472.1, AC104521.1, AC104532.2, AC104564.2, AC104564.3, AC104564.4, AC104662.2, AC104758.2, AC104985.2, AC105137.2, AC106028.2, AC106739.1,
AC106744.2, AC106782.5, AC106820.4, AC106873.1, AC108134.2, AC109322.1, AC109460.1, AC109462.3, AC110285.2, AC110285.5, AC110769.2, AC112220.2, AC112236.2, AC112907.1, AC112907.3, AC113331.1, AC113398.2, AC114271.1, AC114488.3, AC114730.1, AC114956.1, AC114956.3, AC115618.1, AC116021.1, AC116025.2,
AC116351.2, AC117394.2, AC117430.1, AC118553.1, AC118755.2, AC119427.1, AC120024.1, AC120498.9, AC125494.1, AC126175.2, AC126696.1, AC126773.6, AC127002.2, AC127496.5, AC128709.1, AC130343.2, AC130371.2, AC130456.1, AC131235.3, AC132872.1, AC132872.2, AC132938.1, AC133550.3, AC133552.5, AC133919.1,
AC133919.2, AC134043.2, AC134312.1, AC134312.6, AC134682.1, AC134772.1, AC135048.3, AC135050.3, AC135050.5, AC135178.4, AC136475.3, AC137590.2, AC137630.3, AC137834.2, AC138028.6, AC138512.1, AC138904.3, AC139149.1, AC139493.2, AC139530.1, AC139887.1, AC142472.1, AC145124.1, AC145207.2, AC145207.7,
AC145285.3, AC145285.6, AC147067.1, AC211433.2, AC233280.1, AC233992.1, AC233992.3, AC242426.2, AC242426.3, AC243547.2, AC243585.2, AC243829.1, AC245014.3, AC245052.1, AC245884.1, AC254629.1, AC254633.1, ACAA1, ACAA2, ACACA, ACAD10, ACAD11, ACAD8, ACADM, ACADS,
ACADSB, ACADVL, ACAN, ACAP1, ACAP2, ACAP3, ACAT1, ACAT2, ACBD3, ACBD4, ACBD5, ACBD7, ACCS, ACD, ACE, ACER2, ACHE, ACIN1, ACKR2, ACLY, ACO1, ACO2, ACOT11, ACOT13, ACOT7,
ACOT8, ACOT9, ACOX1, ACOX2, ACOX3, ACOXL, ACP1, ACP2, ACP5, ACP6, ACP7, ACSF2, ACSF3, ACSL1, ACSL3, ACSL4, ACSL6, ACSS1, ACSS2, ACSS3, ACTA1, ACTA2, ACTB, ACTG1, ACTG1P25,
ACTL6A, ACTL6B, ACTL8, ACTMAP, ACTN1, ACTN1-DT, ACTN2, ACTN3, ACTN4, ACTR10, ACTR1B, ACTR2, ACTR3, ACTR3B, ACTR3C, ACTR8, ACVR1, ACVR1C, ACVR2A, ACVR2B, ACVR2B-AS1, ACVRL1, ACY1, ACYP1, ACYP2,
AD000671.3, ADAD2, ADAM10, ADAM11, ADAM15, ADAM17, ADAM18, ADAM19, ADAM22, ADAM32, ADAM8, ADAM9, ADAMTS1, ADAMTS10, ADAMTS14, ADAMTS15, ADAMTS16, ADAMTS16-DT, ADAMTS17, ADAMTS7, ADAMTS7P3, ADAMTSL2, ADAMTSL3, ADAMTSL4, ADAMTSL4-AS2,
ADAMTSL5, ADAP1, ADAP2, ADAR, ADARB1, ADARB2, ADAT1, ADAT2, ADAT3, ADCK1, ADCK5, ADCY3, ADCY4, ADCY6, ADCY6-DT, ADCY7, ADD1, ADD2, ADD3, ADD3-AS1, ADGRA2, ADGRB1, ADGRB2, ADGRE2, ADGRE3,
ADGRF3, ADGRG1, ADGRG3, ADGRG6, ADGRL1, ADGRL1-AS1, ADGRV1, ADH5, ADHFE1, ADIPOR1, ADIPOR2, ADIRF, ADISSP, ADK, ADM, ADM2, ADNP, ADNP-AS1, ADO, ADORA1, ADORA2A, ADORA2B, ADPGK, ADPRS, ADRA1D,
ADRA2B, ADRA2C, ADRM1, ADSL, AEBP2, AEN, AF111167.1, AF129075.2, AF129408.1, AF213884.3, AFDN, AFF1, AFF4, AFF4-DT, AFG2A, AFG3L1P, AFG3L2, AFMID, AFTPH, AGA, AGAP1, AGAP2, AGAP2-AS1, AGAP3, AGBL2,
AGBL3, AGBL5, AGBL5-AS1, AGER, AGFG1, AGFG2, AGK, AGK-DT, AGL, AGMAT, AGO1, AGO3, AGPAT1, AGPAT3, AGPAT4, AGPS, AGPS-DT, AGRN, AGT, AGXT, AHCTF1, AHCY, AHCYL1, AHCYL2, AHDC1,
AHI1, AHI1-DT, AHNAK, AHRR, AHSA1, AHSA2P, AIDA, AIF1L, AIFM3, AIG1, AIMP1, AIMP2, AIPL1, AIRIM, AJM1, AJUBA, AK1, AK2, AK3, AK4, AK6, AK8, AK9, AKAP1, AKAP1-DT,
AKAP10, AKAP11, AKAP12, AKAP13, AKAP17A, AKAP19, AKAP2, AKAP7, AKAP8, AKAP9, AKIP1, AKIRIN1, AKIRIN2, AKR1A1, AKR1E2, AKR7A2, AKT1, AKT1S1, AKT2, AKT3, AKTIP, AL008635.1, AL008733.1, AL020996.1, AL020997.2,
AL022157.1, AL022313.2, AL022313.4, AL022322.1, AL022341.2, AL023803.3, AL023806.1, AL023881.1, AL031432.3, AL031600.3, AL031665.2, AL031848.1, AL031848.2, AL033381.2, AL033528.2, AL034428.1, AL034548.1, AL035420.3, AL035691.1, AL035701.1, AL049597.2, AL049780.2, AL049796.1, AL050403.2, AL080276.2,
AL096828.2, AL109614.1, AL109811.4, AL109945.1, AL109976.1, AL117332.1, AL117335.1, AL117379.1, AL118522.1, AL121761.1, AL121829.2, AL121944.1, AL121992.2, AL132712.1, AL133396.2, AL133551.1, AL135905.1, AL136131.3, AL136172.1, AL136295.2, AL136301.1, AL136307.1, AL136309.4, AL137060.3, AL137802.2,
AL137856.1, AL138733.2, AL138762.1, AL138831.1, AL138831.2, AL138966.2, AL139035.1, AL139130.1, AL139246.5, AL139286.2, AL139288.1, AL139420.2, AL157400.5, AL157813.1, AL157904.1, AL158055.1, AL158152.2, AL158211.3, AL158847.1, AL160291.1, AL160313.1, AL161785.3, AL162258.2, AL162311.3, AL162386.2,
AL162412.1, AL162497.1, AL162713.1, AL353708.1, AL353771.1, AL353801.3, AL353803.4, AL354811.1, AL354892.1, AL354892.3, AL354919.2, AL355001.2, AL355803.1, AL355990.2, AL356441.1, AL356488.2, AL356652.1, AL357314.1, AL357936.1, AL358472.4, AL358473.1, AL359182.1, AL359317.1, AL359397.1, AL359764.1,
AL359878.1, AL360012.1, AL365295.1, AL365436.2, AL390866.1, AL391069.3, AL391095.2, AL391262.1, AL392046.1, AL392172.1, AL442128.2, AL445490.1, AL445645.1, AL449266.1, AL449423.1, AL450267.1, AL450344.3, AL451085.1, AL499627.1, AL499627.2, AL512380.2, AL512598.1, AL512604.3, AL513211.1, AL513320.1,
AL513327.1, AL583722.2, AL583810.2, AL590714.1, AL590787.1, AL590822.1, AL591845.1, AL592071.1, AL592166.1, AL592424.1, AL592494.2, AL596087.3, AL596094.1, AL627171.1, AL645608.7, AL645939.4, AL645941.1, AL645941.3, AL646090.1, AL663074.1, AL691403.2, AL691432.2, AL731577.2, AL732314.6, AL844908.2,
AL928654.2, ALAD, ALAS1, ALCAM, ALDH16A1, ALDH1A3-AS1, ALDH1L1-AS2, ALDH2, ALDH3A2, ALDH3B1, ALDH4A1, ALDH5A1, ALDH7A1, ALDH9A1, ALDOA, ALDOC, ALG1, ALG10, ALG10B, ALG11, ALG13, ALG14, ALG1L9P, ALG2, ALG3,
ALG5, ALG6, ALG8, ALG9, ALKAL1, ALKAL2, ALKBH1, ALKBH2, ALKBH3, ALKBH4, ALKBH5, ALKBH6, ALKBH7, ALMS1, ALOX12B, ALOX15, ALOX5, ALS2, ALX4, ALYREF, AMACR, AMBP, AMBRA1, AMD1, AMDHD1,
AMDHD2, AMER1, AMER3, AMFR, AMH, AMHR2, AMMECR1, AMMECR1L, AMN, AMN1, AMN1-AS1, AMOTL1, AMOTL2, AMPD2, AMPD3, AMPH, AMT, AMZ2, AMZ2P1, ANAPC1, ANAPC10, ANAPC11, ANAPC13, ANAPC15, ANAPC16,
ANAPC2, ANAPC4, ANAPC5, ANGEL1, ANGPTL6, ANGPTL8, ANHX, ANK1, ANKAR, ANKDD1A, ANKEF1, ANKFY1, ANKH, ANKHD1, ANKHD1-DT, ANKHD1-EIF4EBP3, ANKIB1, ANKLE2, ANKMY1, ANKMY2, ANKRA2, ANKRD10, ANKRD11, ANKRD11-AS2, ANKRD12,
ANKRD13A, ANKRD13B, ANKRD13C-DT, ANKRD13D, ANKRD16, ANKRD17, ANKRD17-DT, ANKRD18B, ANKRD19P, ANKRD2, ANKRD20A11P, ANKRD20A18P, ANKRD23, ANKRD24, ANKRD27, ANKRD28, ANKRD30A, ANKRD31, ANKRD33, ANKRD33B, ANKRD35, ANKRD36, ANKRD36C, ANKRD39, ANKRD40,
ANKRD44, ANKRD45, ANKRD46, ANKRD49, ANKRD50, ANKRD52, ANKRD54, ANKRD6, ANKRD63, ANKRD7, ANKRD9, ANKS1A, ANKS1B, ANKS3, ANKS6, ANKZF1, ANO10, ANO3, ANO6, ANO7, ANO8, ANO9, ANP32A, ANP32B, ANP32E,
ANPEP, ANTKMT, ANTXR1, ANTXR2, ANXA11, ANXA2, ANXA2R, ANXA3, ANXA4, ANXA5, ANXA7, AOPEP, AP000347.2, AP000350.5, AP000547.3, AP000640.1, AP000692.2, AP000721.2, AP000757.2, AP000769.2, AP000781.1, AP000892.1, AP000894.4, AP000911.1, AP000936.1,
AP001046.1, AP001062.2, AP001107.2, AP001107.3, AP001107.5, AP001107.6, AP001160.2, AP001160.3, AP001178.1, AP001267.1, AP001267.2, AP001269.4, AP001363.2, AP001412.1, AP001432.1, AP001437.1, AP001453.1, AP001547.1, AP001628.2, AP001790.1, AP002433.1, AP003068.1, AP003119.3, AP003555.2, AP003680.1,
AP003900.1, AP004609.3, AP005329.3, AP006287.2, AP006621.1, AP1B1, AP1G1, AP1G2, AP1M1, AP1M2, AP1S1, AP1S2, AP1S3, AP2A1, AP2A2, AP2M1, AP2S1, AP3B1, AP3B2, AP3D1, AP3M1, AP3M2, AP3S1, AP3S2, AP4B1,
AP4E1, AP4M1, AP4S1, AP5B1, AP5M1, AP5S1, AP5Z1, APAF1, APBA1, APBA2, APBA3, APBB2, APBB3, APC, APC2, APCDD1, APEH, APEX1, APH1A, APH1B, API5, APIP, APLN, APLP1, APLP2,
APMAP, APOA1, APOB, APOBEC3B, APOC3, APOE, APOH, APOLD1, APOLTP, APOM, APOO, APP, APP-DT, APPBP2, APPL1, APPL2, APRT, APTR, APTX, AQP11, AQP3, AQP4, AQP5, AQP5-AS1, AQP6,
AQR, AR, ARAF, ARAP1, ARB2A, ARC, ARCN1, AREL1, ARF1, ARF3, ARF4, ARF5, ARF6, ARFGAP1, ARFGAP2, ARFGEF1, ARFGEF1-DT, ARFGEF2, ARFGEF3, ARFIP1, ARFIP2, ARFRP1, ARG2, ARHGAP1, ARHGAP10,
ARHGAP11B-DT, ARHGAP12, ARHGAP17, ARHGAP19, ARHGAP20, ARHGAP21, ARHGAP22, ARHGAP23, ARHGAP27, ARHGAP28, ARHGAP31-AS1, ARHGAP32, ARHGAP33, ARHGAP4, ARHGAP40, ARHGAP42, ARHGAP44, ARHGAP44-AS1, ARHGAP45, ARHGAP5, ARHGAP6, ARHGAP9, ARHGDIA, ARHGDIG, ARHGEF1,
ARHGEF10, ARHGEF10L, ARHGEF11, ARHGEF12, ARHGEF16, ARHGEF17, ARHGEF18, ARHGEF19, ARHGEF2, ARHGEF2-AS2, ARHGEF25, ARHGEF3, ARHGEF37, ARHGEF39, ARHGEF40, ARHGEF6, ARHGEF7, ARHGEF7-AS2, ARHGEF9, ARID1A, ARID1B, ARID2, ARID3A, ARID3B, ARID4B,
ARID5A, ARID5B, ARIH1, ARIH2, ARK2N, ARL1, ARL14EP, ARL15, ARL16, ARL2, ARL2-SNX15, ARL2BP, ARL3, ARL4A, ARL4D, ARL5B, ARL6IP1, ARL6IP4, ARL6IP5, ARL6IP6, ARL8A, ARL8B, ARMC10, ARMC2, ARMC3,
ARMC5, ARMC6, ARMC7, ARMC8, ARMC9, ARMCX3, ARMCX5, ARMCX5-GPRASP2, ARMH1, ARMH3, ARMH4, ARNT, ARPC1A, ARPC2, ARPC3, ARPC4, ARPC4-TTLL3, ARPC5, ARPC5L, ARPP19, ARRB1, ARRB2, ARRDC1, ARRDC2, ARRDC3,
ARRDC3-AS1, ARRDC4, ARSG, ARSI, ARSK, ART5, ARTN, ARV1, ARVCF, ASAH1, ASAH2B, ASAP2, ASAP3, ASB1, ASB13, ASB6, ASB7, ASB8, ASCC1, ASCC2, ASCC3, ASF1B, ASGR1, ASGR2, ASH1L,
ASH2L, ASIC1, ASIC3, ASL, ASNS, ASNSD1, ASPDH, ASPHD1, ASPSCR1, ASS1, ASTE1, ASTILCS, ASTN2, ASXL1, ASXL3, ATAD2, ATAD2B, ATAD3A, ATAD3B, ATAD5, ATAT1, ATCAY, ATE1, ATF1, ATF2,
ATF3, ATF4, ATF5, ATF6B, ATF7, ATF7-NPFF, ATF7IP2, ATG10, ATG101, ATG12, ATG13, ATG14, ATG16L1, ATG16L2, ATG2A, ATG3, ATG4A, ATG4B, ATG4C, ATG4D, ATG5, ATG7, ATG9A, ATG9B, ATIC,
ATL1, ATL2, ATM, ATMIN, ATN1, ATOH8, ATOSA, ATOSB, ATOX1, ATP11A, ATP11B, ATP11C, ATP13A1, ATP13A2, ATP13A3, ATP13A4, ATP1A1, ATP1A1-AS1, ATP1A3, ATP1B1, ATP1B3, ATP2A1, ATP2A2, ATP2A3, ATP2B1,
ATP2B1-AS1, ATP2B4, ATP2C1, ATP2C2, ATP4A, ATP5F1A, ATP5F1B, ATP5F1C, ATP5F1D, ATP5F1E, ATP5MC1, ATP5MC2, ATP5ME, ATP5MF, ATP5MF-PTCD1, ATP5MG, ATP5MJ, ATP5MK, ATP5PD, ATP5PDP2, ATP5PF, ATP5PO, ATP6AP1, ATP6AP1-DT, ATP6V0A1,
ATP6V0A4, ATP6V0B, ATP6V0C, ATP6V0CP3, ATP6V0D1, ATP6V0D1-DT, ATP6V0E2, ATP6V0E2-AS1, ATP6V1A, ATP6V1B1, ATP6V1B1-AS1, ATP6V1B2, ATP6V1C1, ATP6V1C2, ATP6V1E2, ATP6V1G2, ATP6V1G2-DDX39B, ATP6V1H, ATP7A, ATP7B, ATP8A1, ATP8B1, ATP8B1-AS1, ATP8B2, ATP8B3,
ATP8B4, ATP9B, ATPAF2, ATPSCKMT, ATR, ATRAID, ATRN, ATXN1, ATXN10, ATXN1L, ATXN2, ATXN2-AS, ATXN2L, ATXN3, ATXN7, ATXN7L1, ATXN7L2, ATXN7L3, ATXN7L3B, AUNIP, AUP1, AURKA, AURKAIP1, AURKB, AURKC,
AUTS2, AVL9, AVPI1, AVPR1B, AVPR1B-DT, AVPR2, AXDND1, AXIN1, AXIN2, AXL, AZI2, AZIN1, AZIN2, B2M, B3GALNT2, B3GALT4, B3GALT6, B3GALT9, B3GAT1, B3GAT3, B3GLCT, B3GNT3, B3GNT4, B3GNT8, B4GALNT1,
B4GALNT2, B4GALNT4, B4GALT1, B4GALT1-AS1, B4GALT2, B4GALT3, B4GALT5, B4GALT6, B4GALT7, B9D2, BABAM2, BACC1, BACE1, BACE2, BACH2, BAD, BAG1, BAG3, BAG6, BAHCC1, BAHD1, BAIAP2, BAIAP2-DT, BAIAP2L1, BAIAP2L2,
BAIAP3, BAK1, BAMBI, BANP, BAP1, BARHL1, BATF3, BAX, BAZ1A, BAZ1A-AS1, BAZ1B, BAZ2A, BAZ2B, BAZ2B-AS1, BBC3, BBIP1, BBLN, BBOF1, BBS1, BBS10, BBS12, BBS2, BBS4, BBS9, BBX,
BCAM, BCAN, BCAN-AS2, BCAP29, BCAP31, BCAR1, BCAR3, BCAS2, BCAS3, BCAS4, BCAT1, BCCIP, BCDIN3D, BCDIN3D-AS1, BCKDHB, BCKDK, BCL10, BCL11A, BCL2L1, BCL2L11, BCL2L12, BCL2L13, BCL2L2, BCL2L2-PABPN1, BCL3,
BCL6, BCL6B, BCL7B, BCL7C, BCL9, BCL9L, BCLAF1, BCOR, BCORL1, BCR, BCRP8, BCS1L, BDH1, BDNF, BDNF-AS, BEAN1, BECN1, BECN2, BEND3, BEND6, BET1L, BEX3, BFAR, BFSP1, BHLHA15,
BHLHA9, BHLHE23, BHLHE40, BHLHE40-AS1, BHLHE41, BICD1, BICD2, BICDL1, BICDL2, BICRA, BICRA-AS2, BICRAL, BID, BIK, BIN1, BIN3, BIRC2, BIRC3, BIRC5, BIRC6, BIRC7, BIVM, BKGD, BLCAP, BLM,
BLMH, BLOC1S1, BLOC1S2, BLOC1S3, BLOC1S4, BLOC1S5, BLOC1S5-TXNDC5, BLOC1S6, BLTP2, BLTP3A, BLTP3B-DT, BLVRA, BLVRB, BMAL1, BMF, BMI1, BMP1, BMP2K, BMP2K-DT, BMP4, BMP6, BMP8B, BMPER, BMPR1A, BMPR2,
BMS1, BMS1P4, BMS1P4-AGAP5, BNIP1, BNIP3, BNIP3L, BOD1, BOD1L1, BOLA1, BOLA3, BOLA3-DT, BOLL, BOP1, BORA, BORCS5, BORCS7, BORCS8, BPGM, BPHL, BPNT1, BPNT2, BPTF, BRAF, BRAP, BRAT1,
BRCA1, BRCA2, BRD10, BRD2, BRD3, BRD3OS, BRD8, BRD9, BRF1, BRF2, BRI3, BRICD5, BRIP1, BRIX1, BRK1, BRK1P2, BRME1, BRMS1, BRMS1L, BROX, BRPF1, BRPF3, BRSK1, BRSK2, BRWD1,
BRWD3, BSCL2, BSG, BSN-DT, BTBD1, BTBD10, BTBD19, BTBD2, BTBD9, BTF3, BTF3L4, BTG1, BTG2-DT, BTG3, BTNL12P, BTNL9, BTRC, BUB1, BUB1B, BUB3, BUD13, BUD13-DT, BUD23, BX255925.1, BX284668.6,
BX323046.1, BX539320.1, BYSL, BZW1, BZW1-AS1, BZW2, C10orf143, C10orf67, C10orf88B, C10orf95-AS1, C11orf21, C11orf24, C11orf58, C11orf68, C11orf71, C11orf86, C11orf91, C11orf96, C11orf98, C12orf42, C12orf43, C12orf57, C12orf60, C12orf75, C12orf76,
C14orf119, C14orf132, C14orf39, C14orf93, C15orf40, C15orf61, C16orf46, C16orf86, C16orf89, C16orf95, C16orf95-DT, C17orf100, C17orf113, C17orf58, C17orf67, C17orf75, C18orf32, C18orf54, C19orf12, C19orf25, C19orf38, C19orf44, C19orf47, C19orf48P, C19orf53,
C19orf67, C19orf73, C19orf84, C1D, C1GALT1C1, C1GALT1C1L, C1orf105, C1orf122, C1orf159, C1orf167, C1orf174, C1orf198, C1orf21, C1orf21-DT, C1orf220, C1orf35, C1orf50, C1orf52, C1orf53, C1orf56, C1orf74, C1orf94, C1QBP, C1QL1, C1QL3,
C1QL4, C1QTNF12, C1QTNF4, C1QTNF5, C1QTNF6, C1R, C1RL, C1RL-AS1, C2, C20orf204, C21orf58, C21orf91, C22orf23, C22orf39, C22orf46P, C2CD2, C2CD2L, C2CD3, C2CD5, C2orf15, C2orf42, C2orf68, C2orf69, C2orf76, C2orf92,
C3, C3orf18, C3orf70, C4orf33, C4orf36, C4orf46, C5AR1, C5orf22, C5orf24, C5orf34, C5orf52, C5orf58, C5orf63, C6orf120, C6orf132, C6orf136, C6orf47, C6orf52, C6orf62, C6orf89, C7orf25, C7orf57, C8G, C8orf33, C8orf58,
C8orf76, C8orf82, C8orf88, C9, C9orf163, C9orf43, C9orf78, C9orf85, CA10, CA11, CA12, CA5B, CA5BP1, CA7, CA8, CA9, CAAP1, CAB39, CABCOCO1, CABIN1, CABLES1, CABLES2, CABP1, CABP1-DT, CACFD1,
CACHD1, CACNA1A, CACNA1D, CACNA1E, CACNA1G, CACNA1G-AS1, CACNA1H, CACNA2D1, CACNA2D4, CACNB2, CACNB3, CACNB4, CACNG6, CACTIN, CACTIN-AS1, CACUL1, CACYBP, CACYBPP3, CAD, CADM1, CADM4, CAGE1, CALB1, CALB2, CALCB,
CALCOCO1, CALCOCO2, CALCP, CALD1, CALM1, CALM2, CALM3, CALML4, CALML6, CALR, CALR3, CALU, CAMK1, CAMK1D, CAMK2B, CAMK2D, CAMK2G, CAMK2N1, CAMK2N2, CAMKK1, CAMKK2, CAMKMT, CAMLG, CAMSAP1, CAMSAP2,
CAMSAP3, CAMTA1, CAMTA2, CAND1, CAND2, CANT1, CANX, CAP1, CAP1P2, CAP2, CAPG, CAPN1, CAPN1-AS1, CAPN10, CAPN10-DT, CAPN12, CAPN15, CAPN2, CAPN7, CAPNS1, CAPRIN1, CAPRIN2, CAPS, CAPS2, CAPZA1,
CAPZA2, CAPZB, CARD10, CARD11, CARD19, CARD8, CARF, CARHSP1, CARHSP1-DT, CARM1, CARMIL1, CARMIL2, CARMIL2P1, CARMIL3, CARS1, CARS2, CASC11, CASC2, CASC3, CASD1, CASK, CASKIN1, CASKIN2, CASP2, CASP3,
CASP6, CASP9, CAST, CASTOR3P, CASZ1, CAT, CATIP-AS1, CATSPER1, CATSPER2P1, CATSPERD, CATSPERE, CATSPERG, CATSPERQ, CATSPERZ, CAV1, CAV2, CAV2-DT, CBARP, CBFA2T2, CBFA2T3, CBFB, CBLC, CBLL1, CBLL1-AS1, CBLN1,
CBLN3, CBR1, CBR3-AS1, CBX2, CBX3, CBX3P2, CBX4, CBX6, CBX7, CBX8, CBY1, CC2D1A, CCAR2, CCBE1, CCDC102A, CCDC102B, CCDC106, CCDC107, CCDC112, CCDC116, CCDC117, CCDC12, CCDC120, CCDC121, CCDC124,
CCDC126, CCDC134, CCDC136, CCDC137, CCDC137P1, CCDC138, CCDC14, CCDC142, CCDC144CP, CCDC146, CCDC148, CCDC15, CCDC150, CCDC154, CCDC157, CCDC159, CCDC163, CCDC169, CCDC169-SOHLH2, CCDC17, CCDC171, CCDC174, CCDC175, CCDC178, CCDC18,
CCDC180, CCDC181, CCDC183, CCDC186, CCDC188, CCDC191, CCDC194, CCDC24, CCDC25, CCDC28A, CCDC28A-AS1, CCDC28B, CCDC3, CCDC30, CCDC34, CCDC40, CCDC42, CCDC43, CCDC47, CCDC51, CCDC57, CCDC59, CCDC6, CCDC61, CCDC63,
CCDC66, CCDC68, CCDC7, CCDC71, CCDC74BP1, CCDC77, CCDC78, CCDC8, CCDC82, CCDC83, CCDC85A, CCDC85C, CCDC86, CCDC88A, CCDC88B, CCDC88C, CCDC9, CCDC90B, CCDC91, CCDC92, CCDC92B, CCDC97, CCDC9B, CCER2, CCHCR1,
CCKBR, CCL26, CCL28, CCM2, CCM2L, CCN1, CCN2, CCN3, CCN5, CCNA1, CCNB1, CCNB2, CCNC, CCND1, CCND2, CCND3, CCNDBP1, CCNE1, CCNE2, CCNF, CCNG1, CCNG2, CCNI, CCNI2, CCNK,
CCNL1, CCNL2, CCNO, CCNO-DT, CCNP, CCNT1, CCNT2, CCNY, CCNYL1, CCNYL2, CCP110, CCPG1, CCR10, CCR7, CCSAP, CCSER2, CCT2, CCT4, CCT5, CCT6A, CCT6B, CCT6P1, CCT7, CCT8, CCZ1,
CCZ1B, CCZ1P1, CD101-AS1, CD151, CD19, CD24, CD248, CD276, CD2AP, CD2BP2, CD320, CD37, CD40, CD46, CD46P1, CD47, CD5, CD55, CD58, CD59, CD63, CD63-AS1, CD68, CD7, CD72,
CD79B, CD81, CD81-AS1, CD82, CD83, CD8A, CD99, CDA, CDADC1, CDAN1, CDC14A, CDC14B, CDC16, CDC20, CDC20-DT, CDC25B, CDC25C, CDC27, CDC34, CDC37, CDC37L1, CDC37L1-DT, CDC40, CDC42, CDC42BPA,
CDC42BPB, CDC42BPG, CDC42EP3, CDC42EP4, CDC42EP5, CDC42SE1, CDC42SE2, CDC45, CDC50A, CDC73, CDCA2, CDCA3, CDCA4, CDCA5, CDCA7, CDCA7L, CDH1, CDH13-AS2, CDH15, CDH16, CDH23, CDH24, CDH3, CDH3-AS1, CDHR2,
CDHR3, CDHR5, CDIN1, CDIP1, CDIPT, CDIPTOSP, CDK1, CDK10, CDK11A, CDK11B, CDK12, CDK13, CDK14, CDK16, CDK17, CDK18, CDK19, CDK2AP1, CDK2AP2, CDK3, CDK4, CDK5, CDK5R1, CDK5R2, CDK5RAP1,
CDK5RAP2, CDK5RAP3, CDK6, CDK6-AS1, CDK7, CDK8, CDK9, CDKL1, CDKL3, CDKL5, CDKN1A, CDKN1B, CDKN1C, CDKN2A, CDKN2AIP, CDKN2B-AS1, CDKN2C, CDKN2D, CDKN3, CDNF, CDO1, CDON, CDPF1, CDR2, CDR2-DT,
CDR2L, CDRT15P3, CDS1, CDS2, CDSN, CDT1, CDV3, CDYL, CDYL-AS1, CDYL2, CEACAM7, CEBPA, CEBPA-DT, CEBPB, CEBPB-AS1, CEBPG, CEBPZ, CECR2, CELF1, CELF3, CELF4, CELF5, CELF6, CELSR1, CELSR2,
CELSR3, CEMIP2, CEMP1, CENATAC, CEND1, CENPA, CENPB, CENPBD1P, CENPC, CENPE, CENPF, CENPH, CENPI, CENPK, CENPM, CENPN, CENPO, CENPP, CENPQ, CENPS, CENPS-CORT, CENPT, CENPU, CENPW, CENPX,
CEP104, CEP128, CEP131, CEP135, CEP152, CEP164, CEP170, CEP170B, CEP19, CEP192, CEP20, CEP250, CEP295, CEP350, CEP41, CEP43, CEP44, CEP55, CEP57, CEP57L1, CEP63, CEP68, CEP70, CEP72, CEP76,
CEP78, CEP83, CEP83-DT, CEP85, CEP89, CEP95, CEPT1, CERCAM, CERK, CERKL, CEROX1, CERS2, CERS4, CERS5, CERS6, CES2, CES5A, CETN2, CFAP119, CFAP144, CFAP184, CFAP20, CFAP210, CFAP221, CFAP251,
CFAP263, CFAP298, CFAP298-TCP10L, CFAP410, CFAP418, CFAP418-AS1, CFAP43, CFAP44, CFAP45, CFAP52, CFAP53, CFAP54, CFAP58, CFAP58-DT, CFAP61, CFAP65-AS1, CFAP68, CFAP69, CFAP73, CFAP74, CFAP77, CFAP90, CFAP96, CFAP99, CFB,
CFD, CFL1, CFL2, CFLAR, CFTR, CGB7, CGGBP1, CGN, CGNL1, CGRRF1, CHADL, CHAF1B, CHAMP1, CHCHD1, CHCHD10, CHCHD2, CHCHD2P1, CHCHD3, CHCHD4, CHCHD5, CHCHD6, CHCHD7, CHCT1, CHD1, CHD2,
CHD4, CHD5, CHD6, CHD7, CHD8, CHD9, CHD9NB, CHDH, CHEK1, CHEK2, CHERP, CHFR, CHGB, CHIC2, CHID1, CHKA, CHKB, CHKB-DT, CHLSN, CHML, CHMP1A, CHMP1B, CHMP2A, CHMP3, CHMP4A,
CHMP4B, CHMP5, CHMP6, CHMP7, CHN1, CHN2, CHORDC1, CHP1, CHPF, CHPF2, CHPT1, CHRAC1, CHRD, CHRNA1, CHRNA2, CHRNA3, CHRNA4, CHRNA5, CHRNA7, CHRND, CHROMR, CHST10, CHST11, CHST12, CHST13,
CHST15, CHST3, CHST5, CHSY1, CHSY3, CHTF18, CHTF8, CIAO1, CIAO2A, CIAO2B, CIAO3, CIAPIN1, CIB1, CIBAR2, CIC, CIDECP1, CILK1, CIMAP1B, CIMAP3, CIMIP2C, CIMIP5, CIMIP6, CIP2A, CIPC, CIRBP,
CIRSR, CISD2, CISD3, CISH, CIT, CITED1, CITED2, CITED4, CIZ1, CKAP2, CKAP2-DT, CKAP2L, CKAP4, CKAP5, CKB, CKMT2-AS1, CKS1B, CKS2, CLASP1, CLASRP, CLBA1, CLCC1, CLCN2, CLCN3, CLCN6,
CLCN7, CLCNKB, CLDN1, CLDN16, CLDN19, CLDN3, CLDN5, CLDN6, CLDND1, CLDND2, CLEC16A, CLEC2L, CLHC1, CLIC1, CLIC3, CLIC4, CLIC5, CLINT1, CLIP2, CLIP3, CLK1, CLK2, CLK3, CLK4, CLLU1-AS1,
CLMN, CLN3, CLN5, CLN6, CLN8, CLN8-AS1, CLNS1A, CLOCK, CLP1, CLPB, CLPP, CLPS, CLPSL1, CLPSL2, CLPTM1, CLPTM1L, CLPX, CLSPN, CLSTN1, CLSTN3, CLTA, CLTC, CLTCL1, CLU, CLUHP3,
CLVS1, CLYBL, CMBL, CMC1, CMC2, CMIP, CMKLR1, CMPK2, CMTM1, CMTM3, CMTM4, CMTM6, CMTM8, CMTR1, CMTR2, CNBD2, CNBP, CNEP1R1, CNIH1, CNIH2, CNIH3, CNIH3-AS2, CNKSR1, CNKSR3, CNMD,
CNN1, CNN2, CNN3, CNNM2, CNNM4, CNOT1, CNOT10, CNOT11, CNOT12, CNOT2, CNOT3, CNOT4, CNOT6, CNOT6L, CNOT7, CNOT8, CNOT9, CNP, CNPPD1, CNPY1, CNPY2, CNR1, CNST, CNTD1, CNTFR,
CNTN2, CNTN4, CNTN5, CNTNAP1, CNTNAP2, CNTRL, CNTROB, COA1, COA3, COA4, COA5, COA6, COA6-AS1, COA7, COASY, COBL, COBLL1, COCH, COG1, COG2, COG3, COG4, COG5, COG7, COG8,
COIL, COL13A1, COL14A1, COL15A1, COL16A1, COL18A1, COL18A1-AS2, COL19A1, COL1A1, COL20A1, COL21A1, COL22A1, COL25A1, COL25A1-DT, COL27A1, COL28A1, COL2A1, COL4A3, COL4A4, COL6A1, COL6A2, COL6A4P1, COL9A1, COL9A2, COL9A3,
COLCA1, COLEC11, COLGALT1, COMMD1, COMMD10, COMMD2, COMMD3, COMMD3-BMI1, COMMD4, COMMD5, COMMD6, COMMD7, COMMD8, COMMD9, COMP, COMT, COMTD1, COP1, COPA, COPB1, COPE, COPG1, COPRS, COPS3, COPS4,
COPS5, COPS6, COPS7A, COPS7B, COPS8, COPS8-DT, COPS9, COPZ1, COPZ2, COQ10A, COQ10B, COQ4, COQ5, COQ7, COQ7-DT, COQ8A, COQ8B, COQ9, CORO1A, CORO1B, CORO1C, CORO6, CORO7, CORO7-PAM16, COSMOC,
COTL1, COX10, COX10-DT, COX14, COX15, COX17, COX18, COX19, COX20, COX4I1, COX5A, COX5B, COX6A1, COX6A2, COX6B1, COX6B2, COX7A2L, COX8C, COXFA4, COXFA4L2, COXFA4L3, CPAMD8, CPAP, CPB2-AS1, CPD,
CPE, CPEB1, CPEB1-AS1, CPEB2, CPEB2-DT, CPEB3, CPEB4, CPED1, CPLANE2, CPLX3, CPM, CPNE1, CPNE2, CPNE3, CPNE5, CPNE7, CPNE8, CPOX, CPPED1, CPQ, CPSF1, CPSF2, CPSF3, CPSF4, CPSF6,
CPSF7, CPT1B, CPT2, CPTP, CPVL, CR1L, CR2, CRABP1, CRABP2, CRACD, CRACR2A, CRACR2B, CRADD, CRAMP1, CRAT, CRB2, CRB3, CRBN, CREB1, CREB3, CREB3L1, CREB3L4, CREBBP, CREBL2, CREBRF,
CREBZF, CRELD1, CRELD2, CREM, CRHR1, CRIM1, CRIM1-DT, CRIP2, CRIP3, CRIPT, CRISPLD1, CRISPLD2, CRK, CRKL, CRLF1, CRLF3, CRLS1, CRMP1, CRNKL1, CROCC, CROCCP2, CROCCP3, CROT, CRPPA, CRTAC1,
CRTAP, CRTC1, CRTC2, CRTC3, CRTC3-AS1, CRY1, CRY2, CRYAB, CRYBB2P1, CRYBG2, CRYGS, CRYM, CRYZL1, CRYZL2P, CRYZL2P-SEC16B, CSAD, CSDE1, CSE1L, CSE1L-DT, CSF1, CSF3, CSF3R, CSGALNACT1, CSGALNACT2, CSGALNACT2-DT,
CSHL1, CSK, CSKMT, CSMD2, CSMD3, CSNK1A1, CSNK1D, CSNK1E, CSNK1G1, CSNK1G2, CSNK1G3, CSNK2A1, CSNK2A2, CSNK2B, CSPG5, CSPP1, CSRNP1, CSRNP2, CSRP1, CSRP1-AS1, CSRP2, CST3, CST9, CSTB, CSTF1,
CSTF3, CSTF3-DT, CSTPP1, CT62, CT66, CT70, CT75, CTAGE14P, CTBP1, CTBP1-AS, CTBP1-DT, CTBP2, CTBS, CTCF, CTCFL, CTDNEP1, CTDP1, CTDP1-DT, CTDSP1, CTDSP2, CTDSPL2, CTF1, CTH, CTHRC1, CTIF
